Organism: Escherichia coli K-12
Source: Gene Ontology annotations
Aspect: biological process
Evidence codes: IBA biological aspect of ancestor

Genes annotated directly (1):
- tmcA (tRNA(Met) cytidine acetyltransferase): involved in, IBA

GO term: rRNA acetylation involved in maturation of SSU-rRNA
Any rRNA acetylation that is involved in maturation of SSU-rRNA.
Identifier: GO:1904812
Synonyms: rRNA acetylation involved in SSU-rRNA maturation
Parent terms: is a rRNA acetylation; part of maturation of SSU-rRNA
